GO term: Atg8-family conjugating enzyme activity
Species: Aspergillus nidulans FGSC A4
Database: Gene Ontology annotations
Description: Isoenergetic transfer of an Atg8 family modifier from one protein to a phosphatidylethanolamine or phosphatidylserine on a membrane, via the reaction X-Atg8 + Y = Y-Atg8 + X.
Identifier: GO:0141046
Synonyms: APG8 conjugating enzyme activity; Atg8-like conjugating activity
Parent terms: is a ubiquitin-like protein conjugating enzyme activity
Aspect: molecular function
Evidence codes: IBA biological aspect of ancestor

Genes annotated directly (1):
- atg3: enables, IBA
